GO term: type II transforming growth factor beta receptor binding
Species: Mus musculus
Database: Gene Ontology annotations
Description: Binding to a type II transforming growth factor beta receptor.
Identifier: GO:0005114
Synonyms: TGF-beta type II binding; transforming growth factor beta receptor type II binding; type II TGF-beta binding
Parent terms: is a transforming growth factor beta receptor binding
Aspect: molecular function
Evidence codes: IBA biological aspect of ancestor; IEA electronic annotation; IPI physical interaction; ISO sequence orthology; ISS sequence or structural similarity

Genes annotated directly (11):
- Amh (anti-Mullerian hormone): enables, ISS; ISO
- Cd44 (CD44 antigen): enables, IPI with Tgfbr1 (occurs in induced T-regulatory cell; has input Tgfb1) PMID:25065622
- Eng (endoglin): enables, ISO; IEA
- Lrg1 (leucine-rich alpha-2-glycoprotein 1): enables, ISO
- Map3k7 (mitogen-activated protein kinase kinase kinase 7): enables, ISO; IEA
- Tgfb1 (transforming growth factor, beta 1): enables, ISS; IEA; ISO
- Tgfb2 (transforming growth factor, beta 2): enables, ISS; IEA; ISO
- Tgfb3 (transforming growth factor, beta 3): enables, ISS; ISO
- Tgfbr1 (transforming growth factor, beta receptor I): enables, IEA; ISO
- Tgfbr3 (transforming growth factor, beta receptor III): enables, IBA; ISO
- Tgfbr3l (transforming growth factor, beta receptor III-like): enables, IBA
